rRNA modification (GO:0000154)
Caenorhabditis elegans, WormEnrichr library GO Biological Process 2018

Set type: genes annotated to a Gene Ontology biological process

Genes (9):
- C06E1.9 (ASCC2 family CUE domain-containing protein)
- dkc-1 (Putative H/ACA ribonucleoprotein complex subunit 4)
- E02H1.1 (putative dimethyladenosine transferase)
- fib-1 (rRNA 2'-O-methyltransferase fibrillarin)
- H06I04.3 (Putative rRNA methyltransferase;rRNA methyltransferase)
- nola-3 (Putative H/ACA ribonucleoprotein complex subunit 3)
- nsun-4 (5-cytosine rRNA methyltransferase nsun-4)
- tfbm-1 (Dimethyladenosine transferase 1, mitochondrial)
- Y48A6B.3 (Putative H/ACA ribonucleoprotein complex subunit 2-like protein)
